# regulation of angiotensin levels in blood

Organism: Homo sapiens
Source: Harmonizome dataset GO Biological Process Annotations 2025
Set type: biological process
Association: gene-biological process associations from curated gene annotations
Measurement: association by literature curation

Genes (8):
ATP6AP2 ACE2 CTSZ CTSG KCTD11 CMA1 ENPEP ACE

Link: http://amigo.geneontology.org/amigo/term/GO:0002002
